GO term: female germ cell nucleus
Species: Rattus norvegicus
Database: Gene Ontology annotations
Description: The nucleus of the female germ cell, a reproductive cell in females.
Identifier: GO:0001674
Synonyms: female germ-cell nucleus
Parent terms: is a germ cell nucleus
Child terms with annotated genes: germinal vesicle (11)
Aspect: cellular component
Evidence codes: ISO sequence orthology

Genes annotated directly (3):
- Coil (coilin): located in, ISO
- Lhx8 (LIM homeobox 8): located in, ISO
- H1f8 (H1.8 linker histone): located in, ISO

Further genes annotated to more specific terms (11):
Aurka, Cdk1, Cdk7, Gtf2b, Marcks, Mnat1, Ncapd3, Prkaca, Prkar2a, Stpg4, Wapl
